Organism: Bos taurus
Source: Gene Ontology annotations
Aspect: molecular function
Evidence codes: IBA biological aspect of ancestor; IEA electronic annotation

Genes annotated directly (1):
- UOX: enables, IEA; IBA

GO term: urate oxidase activity
Catalysis of the reaction: urate + O2 + H2O = 5-hydroxyisourate + H2O2.
Identifier: GO:0004846
Parent terms: is a oxidoreductase activity, acting on other nitrogenous compounds as donors, oxygen as acceptor
